# inositol-1,4-bisphosphate 1-phosphatase activity

Organism: Drosophila melanogaster
Source: Gene Ontology annotations
Aspect: molecular function
Evidence codes: IBA biological aspect of ancestor; IDA direct assay; IEA electronic annotation; IMP mutant phenotype

Catalysis of the reaction: 1D-myo-inositol 1,4-bisphosphate + H2O = 1D-myo-inositol 4-phosphate + phosphate.

Genes annotated directly (2):
- CG7789 (uncharacterized protein): enables, IEA
- Ipp (Inositol polyphosphate 1-phosphatase): enables, IDA PMID:9655509; IMP PMID:9655509; IEA; IBA

Identifier: GO:0004441
Parent terms: is a inositol bisphosphate phosphatase activity
